SERPINB3
Homo sapiens, Harmonizome dataset Pathway Commons Protein-Protein Interactions

serpin peptidase inhibitor, clade B (ovalbumin), member 3.  (NCBI Entrez Gene Database, 6317)

Link: http://www.ncbi.nlm.nih.gov/gene/6317
Set type: interacting protein
Association: protein-protein associations from low-throughput or high-throughput protein-protein interaction data
Measurement: association by data aggregation

Genes (642):
KRT10, DDX17, RPS5, RRP1, RPN1, RBBP4, RBM4B, CAPZB, RPL30, KRT24, LRCH2, HNF4A, TAGLN2, LETM2, HSP90AA1, SSBP1, RPL31, HSPA7, KYAT3, PPIA, WDR62, RAB1A, POF1B, PCMT1, RPS20,
SNRNP27, TRIM28, MDH2, SRSF5, RUVBL2, PRMT5, ATP6V1G2, MCCC2, PCBP2, EWSR1, TMC1, CFL1, DAZAP1, DVL2, PSPC1, SRSF1, HNRNPAB, DDB1, AGO2, KRT2, CCT4, GUCY2F, KHSRP, SSB, RPS6,
FTSJ3, HADHB, VDAC2, KEAP1, CSNK2A1, RASSF9, RPL23A, NOM1, RASSF10, CSTB, AAK1, SRSF2, GABARAP, SDHB, ACTBL2, SAPCD2, IGKV1-5, SEC24B, CDK4, RPS9, ARG1, DUT, FLG2, KRT82, PCBD1,
RBBP6, LDHA, PTOV1, TCP1, PPP2CA, IRGQ, RPL15, POLR2E, WDR45B, RFC4, RAB7A, DVL1, RDX, SRP14, HADHA, MATR3, RPS13, RPL24, PWP1, CANX, PTBP1, GYS1, PPP1CB, XRCC6, DNAJA1,
PLOD1, DLST, NUP214, IGHM, SMARCC1, TUBA4A, PRPF6, PHB1, SRSF3, HPRT1, CALR, SMARCB1, RAB11FIP5, ILF3, ATG3, PSMC3, UNC80, SERPINH1, SNRPD1, NUDT1, ATG7, RPL10A, KRT33B, MIF, ACOX1,
SAMHD1, PLS3, TGM1, RPL21, FNIP1, RASSF7, SNAP29, RPL27, CCT3, ENO2, FAU, PRPF38B, C1orf35, GART, PLOD3, TP53BP2, NEDD4, HYOU1, RPS17, MYBBP1A, NIPSNAP1, CCT7, RPL23, CCT2, F7,
LGMN, PGAM2, YBX3, G3BP2, PSMB2, RPL5, ANXA4, TXN, HNRNPH3, KCMF1, SSR4, HSPB1, SNRNP70, MCM7, MARS1, S100A8, GYG1, PRKCI, DSG1, RFC1, ECH1, GSN, IGF2BP3, GDI2, HSPE1,
USF2, RPLP1, YWHAE, WBP2, PRDX1, CPVL, PYGL, RPS7, WDR77, DDX21, EEF1A1, RPLP2, SNRPF, HNRNPC, CUL3, SNRPA, KRT1, AGL, AIFM1, PLEC, KRT31, H1-10, CIRBP, DYNC1LI1, PHGDH,
FASN, PAICS, FLNA, EEF1B2, TARDBP, RPS24, DHX15, NOP2, MYL6, SRSF11, MAP1B, PRDX6, SNRPD3, ALDH9A1, GABARAPL1, MCM3, ATP5PO, PCBP1, TENM3, MYH9, CTSK, KRT85, SRRT, SERPINB13, RPL14,
CLIC1, DAP3, KRT9, MAPK8, RO60, ATP5F1A, PURA, EEF1A2, LYAR, HNRNPK, HSPA8, CKAP4, HNRNPM, RANBP6, JUP, CRKL, FLNB, USP9X, H2BC21, PPP2R2B, RPS8, ACTN1, TMEM160, RPL10L, SFN,
RBM14, RPL3, TIMM50, LMNA, PRPF19, TEX10, SRSF4, TUBB4B, KRT6C, RPL6, CAD, DOK7, EIF2AK2, BRIX1, SPRR2E, XRCC5, TUBB, KRT5, PRPF39, TBC1D2B, SF3B3, NAP1L1, G3BP1, NCBP1, PPP1R13B,
H2AC4, HNRNPUL1, KRT3, FUS, RAE1, SEC23B, PABPC1, AZGP1, ALDOC, SMARCA4, RPL34, SERPINB4, CTPS1, KRT35, RPL19, KRT16, TAF15, S100A7, DLD, ATP5MG, PLRG1, NFKB1, PKP1, TOP1, PPP3CB,
ALDH3A2, LIN7A, GPC6, GFAP, HNRNPA3, H1-2, ALYREF, DSP, VANGL1, RANBP2, VTN, HSD17B4, NIPSNAP2, AAMP, DHX30, RAB15, PDCD6, CTSD, PDIA3, KRT71, DDX3X, TUFM, PGK1, GARS1, RPL8,
MTPN, YBX1, DDX24, YWHAZ, DNAJB1, HSP90AB1, TGM3, RPL22, NUDT21, GRWD1, FTO, NME1, YAE1, TIA1, CLTCL1, TIAL1, EXOSC3, TSLIG3A, KBTBD6, DOCK7, LANCL1, PARD3, PABPN1, ACTA2, MPP2,
S100A16, SDHA, PSMB1, TTBK2, CTSA, KRT6B, EPDR1, RBM28, IMPDH2, SRRM2, SYNCRIP, KRT80, RPL13A, DLAT, GABARAPL2, RPS19, GTF2I, FLCN, SRSF10, SMARCC2, IGHG2, PRDX3, H2BC13, RTRAF, DDOST,
HSPH1, RPL11, RBMXL2, RPL4, RSL1D1, PUF60, CHTOP, CYP4Z2P, NUP210, WDR5, QPCT, TUBA1C, DHX36, GSTP1, DGAT2L7P, UBC, STRBP, TNRC6B, TSR2, POLR2A, HNRNPF, PRICKLE1, NEK9, KRT76, SERPINB2,
DHX9, CKB, PSMB5, ANXA1, EEF2, PRMT1, GPI, PFN1, PACS1, ACTB, EPPK1, KRT78, CBR3, RPS11, GM2A, EFTUD2, TRAP1, RPL18, RPLP0, CSNK2B, ACAT1, CTSS, LUC7L2, KRT6A, KRT77,
HNRNPL, CCDC85B, NUP88, RPL36, NACA, PDIA6, PRKDC, THOC6, LGALS7B, ELAVL1, EIF5A, RBM34, AGO1, PIP, RPL12, COPS5, ALB, XRN2, CCDC85C, CUL2, MCM5, HNRNPA2B1, U2AF2, RTCB, RPS4X,
AHNAK, TMED10, CARM1, LARP1, RPL28, ANXA7, CLTC, AHSA1, SPTBN1, DDX5, RPL35A, CPSF6, SQSTM1, CAT, KRT4, PRICKLE3, SMR3B, STRAP, RCBTB1, RPS10, SUPT16H, EPRS1, U2SURP, HNRNPA0, EEF1G,
MTHFD1, RPS14, SNRPG, SEC24C, COXFA4, GAPDH, NSMAF, RAB39A, UBA52, RPL7, ATP5F1C, SLC25A3, SNRNP200, PKM, EIF4A1, NCOA7, NPM1, MOV10, RPS3, YWHAB, CDSN, HSPA5, DNAJC10, HNRNPU, PSMA6,
BCKDHA, EBNA1BP2, HSPA1B, GGCT, RPS25, GTPBP4, IPO5, HSPA1L, EZR, ALDH2, SPTAN1, AHCY, APOBEC3B, NOC3L, RFC2, PDXK, FAM91A1, PPP1CC, KRT14, SEC24A, RCN2, S100A14, PRRC2C, NBR1, KRT17,
HNRNPH2, VSIG8, ANXA2, ARF1, SLC25A5, LRRC15, DVL3, ANK2, RPL10, SF3B4, DSG4, PTPN13, RPS16, PRDX2, RPTN, HSP90B1, ATG4B, RPS15A, BCL2L2-PABPN1, KARS1, ILF2, RPS23, S100A9, SMC1A, TNFRSF1B,
CALML5, ENO1, HSPA4, EXOSC9, STBD1, U2AF1, TRIM21, ATG16L1, TF, NXF1, CDC5L, PAIP2, VIM, ATP5F1B, HNRNPDL, YTHDC2, A2ML1, SNRPB, ZNF638, GTF3C3, H4C6, DSC2, PFN2, HACD3, UCHL5,
TUBB1, SFPQ, P4HB, PABPC4, C18orf32, TRA2A, RAB33B, HSPA6, NIF3L1, HSPA9, ANKFY1, SNRPC, SRSF7, KRT13, PPP1CA, TRIM45, RBM39, PPP2R1A, AMPD1, IGF2BP1, RCC2, SERBP1, HSPA4L, SNRPD2, PRPH,
TUT4, CYP2C8, PSMA3, WWOX, PEBP1, EIF5A2, CCT8, SNRPE, TCOF1, C1QBP, SEC23A, RPL7A, HNRNPA1, NAP1L4, HSPD1, UBA5, HNRNPR, KRT75, LGALS3BP, STIP1, HSP90AA2P, CCT6A, TFG, PHB2, HNRNPH1,
RPS18, CSTA, NUCLEOLIN, DCD, ACADM, RPL13, PRDX4, WDR11, HSD17B10, DOK1, DPF2, LSM2, S100A11, RPS2, BUB3, HNRNPD, DDX1
